infantile onset multisystem autoimmune disease 3
Danio rerio, Alliance of Genome Resources disease annotations

An infantile onset multisystem autoimmune disease characterized by the onset of various systemic autoimmune manifestations in the first months or years of life that has material basis in homozygous mutation in the CBLB gene on chromosome 3q13.

Identifier: DOID:0061162
Synonyms: ADMIO3; CBLB deficiency
Parent terms: is a autosomal recessive disease; is a infantile onset multisystem autoimmune disease
Evidence codes: IEA electronic annotation

Associated genes (1):
- cblb (Cbl proto-oncogene B, E3 ubiquitin protein ligase): implicated via orthology, IEA based on CBLB (Hsa)
